Organism: Homo sapiens
Source: Enrichr library Rummagene transcription factors
Set type: gene sets mined from supplementary tables of open-access papers
Resource: https://rummagene.com/

Genes (39):
- ARRDC3 (arrestin domain containing 3)
- BLOC1S6 (biogenesis of lysosomal organelles complex 1 subunit 6)
- CRB3 (crumbs cell polarity complex component 3)
- DBI (diazepam binding inhibitor, acyl-CoA binding protein)
- DECR2 (2,4-dienoyl-CoA reductase 2)
- DRAP1 (DR1 associated protein 1)
- EEF1AKMT2 (EEF1A lysine methyltransferase 2)
- ETFDH (electron transfer flavoprotein dehydrogenase)
- FGL2 (fibrinogen like 2)
- HERC6 (HECT and RLD domain containing E3 ubiquitin protein ligase family member 6)
- IDH3G (isocitrate dehydrogenase (NAD(+)) 3 non-catalytic subunit gamma)
- IL17RA (interleukin 17 receptor A)
- IRF2BP2 (interferon regulatory factor 2 binding protein 2)
- LARP1 (La ribonucleoprotein 1, translational regulator)
- LMO2 (LIM domain only 2)
- MLLT6 (MLLT6, PHD finger containing)
- MYO9B (myosin IXB)
- NAA60 (N-alpha-acetyltransferase 60, NatF catalytic subunit)
- NCOR1 (nuclear receptor corepressor 1)
- NOL4L (nucleolar protein 4 like)
- PLSCR1 (phospholipid scramblase 1)
- SLC25A16 (solute carrier family 25 member 16)
- SPRED3 (sprouty related EVH1 domain containing 3)
- TMBIM6 (transmembrane BAX inhibitor motif containing 6)
- TNFSF13B (TNF superfamily member 13b)
- TRAF3 (TNF receptor associated factor 3)
- TRMT11 (tRNA methyltransferase 11)
- TRNT1 (tRNA nucleotidyl transferase 1)
- UCHL3 (ubiquitin C-terminal hydrolase L3)
- USP20 (ubiquitin specific peptidase 20)
- VAMP8 (vesicle associated membrane protein 8)
- VPS11 (VPS11 core subunit of CORVET and HOPS complexes)
- WIZ (WIZ zinc finger)
- WWP2 (WW domain containing E3 ubiquitin protein ligase 2)
- ZC3H12C (zinc finger CCCH-type containing 12C)
- ZNF124 (zinc finger protein 124)
- ZNF136 (zinc finger protein 136)
- ZNF384 (zinc finger protein 384)
- ZNF670 (zinc finger protein 670)

Gene set: PMC10243915-uxad037 Suppl Supplementary Table S1B-Table s3b.pdf-24-ZNF587 ZNF587
Study: PMC10243915
